Disease: hypolipoproteinemia
Species: Rattus norvegicus
Database: Rat Genome Database disease ontology annotations
Description: A lipid metabolism disorder that is characterized by unusually low levels of fats in the blood.
Identifier: DOID:1387
Synonyms: hypolipoproteinaemia; hypolipoproteinemias; hypoprebetalipoproteinemia
Parent terms: is a lipid metabolism disorder; is a Dyslipidemias
Child terms with annotated genes: abetalipoproteinemia (2); hypobetalipoproteinemia (9); Norum disease (3); Hypoalphalipoproteinemias (4); Wolman Disease with Hypolipoproteinemia and Acanthocytosis (1)
Evidence codes: ISO sequence orthology

Genes annotated directly (3):
- Abca1 (ATP binding cassette subfamily A member 1): ISO PMID:11086027
- Apoa1 (apolipoprotein A1): ISO PMID:9931341
- Il1b (interleukin 1 beta): ISO PMID:17322100

Further genes annotated to more specific terms (11):
Lipa, Apob, Lcat, Angptl3, Dcdc2a, Mttp, Sar1b, Pitpna, Dthd1, Apoc2, Pcsk9
